Organism: Homo sapiens
Source: Harmonizome dataset GeneSigDB Published Gene Signatures
Set type: PubMedID
Association: gene-PubMedID associations by PubMedID of publication reporting gene signature
Measurement: association by data aggregation

Genes (156):
MIR770, MIR128-1, MIR9-1, MIR506, MIR124-1, MIR525, MIR648, MIR662, MIR635, MIR492, MIR365A, MIR199B, MIR204, MIR33A, MIR616, MIR100, MIR205, MIR518E, MIR373, MIR23B, MIR301A, MIR515-2, MIR133A1, MIR141, MIR516A1,
MIR125B1, MIR494, MIR596, MIR433, MIR219A1, MIR454, MIR602, MIR501, MIR1-1, MIR452, MIR553, MIR576, MIR376C, MIR556, MIR27B, MIR512-2, MIR212, MIR32, MIR639, MIR130B, MIR412, MIR93, MIR608, MIR183, MIR518F,
MIR597, MIR650, MIR514A1, MIR338, MIR645, MIR181A1, MIR95, MIR487B, MIR424, MIR34B, MIR632, MIR206, MIR518C, MIR127, MIR526A1, MIR410, MIR548D1, MIR507, MIR19A, MIR601, MIR30A, MIR520E, MIR133B, MIR17, MIR325,
MIR18A, MIR621, MIR520D, MIR629, MIR96, MIR449A, MIR302A, MIR450A1, MIR149, MIR580, MIR19B1, MIR422A, MIR532, MIR369, MIR218-1, MIR658, MIR551B, MIR299, MIR425, MIR98, MIR99A, MIR491, MIR574, MIR604, MIR105-1,
MIR651, MIR519B, MIR126, MIR134, MIR614, MIR618, MIR181C, MIR409, MIR611, MIR20A, MIR362, MIR15B, MIR25, MIR210, MIR106A, MIR324, MIR193B, MIR644A, MIR607, MIR92B, MIR154, MIR508, MIR136, MIR545, MIR20B,
MIR509-1, MIR503, MIR769, MIR505, MIR181D, MIR624, MIR148A, MIR339, MIR27A, MIR642A, MIR182, MIR202, MIR502, MIR106B, MIR379, MIR637, MIR500A, MIR585, MIR630, MIR519E, MIR92A1, MIR200A, MIR10B, MIR378A, MIR217,
MIR647, MIR345, MIR517B, MIR489, MIR617, MIR518D

Gene set: 20485376-TableS4
Study: PMID:20485376
Link: http://genesigdb.org/genesigdb/signaturedetail.jsp?signatureId=20485376-TableS4
